MRAP2 (Homo sapiens): relations recorded in curated interaction databases

MRAP2 interacts with ABCA2 (BioGRID) [PMID 33961781]; ABCB6 (IntAct/BioGRID) [PMID 28514442, 33961781]; ACVR1 (IntAct/BioGRID) [PMID 28514442, 33961781]; ACVR1B (IntAct/BioGRID) [PMID 28514442, 33961781]; ACVR2A (IntAct/BioGRID) [PMID 28514442, 33961781]; ACVR2B (IntAct/BioGRID) [PMID 28514442]; ADIPOR1 (IntAct/BioGRID) [PMID 28514442]; APH1A (IntAct/BioGRID) [PMID 32296183]; APLP2 (BioGRID) [PMID 33961781]; APP (BioGRID) [PMID 21832049]; ARFGEF2 (IntAct/BioGRID) [PMID 28514442, 33961781]; ATP12A (IntAct/BioGRID) [PMID 28514442, 33961781]; ATP2A1 (BioGRID) [PMID 33961781]; BDNF (IntAct) [PMID 32814053]; BMPR1A (IntAct/BioGRID) [PMID 28514442, 33961781]; BMPR2 (IntAct/BioGRID) [PMID 28514442, 33961781]; C1orf43 (IntAct/BioGRID) [PMID 28514442, 33961781]; C2CD2L (IntAct/BioGRID) [PMID 28514442, 33961781]; CC2D1A (IntAct/BioGRID) [PMID 28514442, 33961781]; CD320 (IntAct/BioGRID) [PMID 28514442, 33961781]; CERK (IntAct/BioGRID) [PMID 28514442, 33961781]; CSNK1G2 (BioGRID) [PMID 33961781]; CSNK1G3 (IntAct/BioGRID) [PMID 28514442, 33961781]; DDR1 (BioGRID) [PMID 33961781]; EPHA2 (IntAct/BioGRID) [PMID 28514442].
MRAP2 interacts with EPHA7 (IntAct/BioGRID) [PMID 28514442]; EPHB4 (IntAct/BioGRID) [PMID 28514442, 33961781]; FGFR2 (IntAct/BioGRID) [PMID 28514442, 33961781]; FGFR4 (IntAct/BioGRID) [PMID 28514442, 33961781]; FYN (BioGRID) [PMID 33961781]; GOLIM4 (IntAct/BioGRID) [PMID 28514442, 33961781]; GOSR1 (IntAct/BioGRID) [PMID 28514442, 33961781]; GRK6 (IntAct/BioGRID) [PMID 28514442, 33961781]; HLA-F (BioGRID) [PMID 33961781]; IFITM3 (BioGRID) [PMID 33961781]; ISLR2 (IntAct/BioGRID) [PMID 32296183]; ISOC2 (BioGRID) [PMID 33961781]; JAK1 (BioGRID) [PMID 33961781]; KIDINS220 (IntAct/BioGRID) [PMID 28514442, 33961781]; LRP10 (IntAct/BioGRID) [PMID 28514442, 33961781]; LRP12 (IntAct/BioGRID) [PMID 28514442, 33961781]; MC1R (IntAct/DIP) [PMID 19329486]; MC2R (IntAct/DIP/BioGRID) [PMID 19329486, 28298427]; MC3R (IntAct/DIP) [PMID 19329486]; MC4R (IntAct/DIP) [PMID 19329486]; MC5R (IntAct/DIP) [PMID 19329486]; MFAP3 (IntAct/BioGRID) [PMID 28514442, 33961781]; MLF1 (BioGRID) [PMID 33961781]; MRAP (IntAct/DIP) [PMID 19329486, 20371771]; MYADM (IntAct/BioGRID) [PMID 28514442, 33961781].
MRAP2 interacts with NDFIP1 (IntAct/BioGRID) [PMID 28514442, 33961781]; NHERF2 (IntAct/BioGRID) [PMID 28514442]; OSMR (BioGRID) [PMID 33961781]; PCNX3 (IntAct/BioGRID) [PMID 28514442]; PKP4 (IntAct/BioGRID) [PMID 28514442]; PNPLA6 (IntAct/BioGRID) [PMID 28514442, 33961781]; PODXL (IntAct/BioGRID) [PMID 28514442, 33961781]; PTPN1 (IntAct/BioGRID) [PMID 28514442]; PTPRD (BioGRID) [PMID 33961781]; PTPRF (IntAct/BioGRID) [PMID 28514442, 33961781]; PTPRS (IntAct/BioGRID) [PMID 28514442, 33961781]; RAB9A (BioGRID) [PMID 33961781]; RDH14 (IntAct/BioGRID) [PMID 28514442, 33961781]; RNF149 (IntAct/BioGRID) [PMID 28514442, 33961781]; SGTA (IntAct/BioGRID) [PMID 32296183]; SLC22A18 (IntAct/BioGRID) [PMID 28514442, 33961781]; SLC25A20 (IntAct/BioGRID) [PMID 28514442, 33961781]; SLC25A51 (IntAct/BioGRID) [PMID 28514442, 33961781]; SNX17 (IntAct/BioGRID) [PMID 28514442]; SNX27 (IntAct/BioGRID) [PMID 28514442]; SNX3 (IntAct/BioGRID) [PMID 28514442]; STEAP3 (IntAct/BioGRID) [PMID 28514442, 33961781]; STX6 (IntAct/BioGRID) [PMID 28514442, 33961781]; TEX2 (IntAct/BioGRID) [PMID 28514442, 33961781]; TMEM80 (IntAct/BioGRID) [PMID 32296183].
MRAP2 interacts with TNFSF9 (BioGRID) [PMID 33961781]; TPST2 (IntAct/BioGRID) [PMID 28514442]; UGCG (IntAct/BioGRID) [PMID 28514442, 33961781]; UST (IntAct/BioGRID) [PMID 28514442, 33961781]; WDR41 (IntAct/BioGRID) [PMID 28514442, 33961781]; ZDHHC13 (IntAct/BioGRID) [PMID 28514442, 33961781]; ZNRF3 (BioGRID) [PMID 33961781].